Organism: Homo sapiens
Source: Enrichr library Rummagene transcription factors
Set type: gene sets mined from supplementary tables of open-access papers
Resource: https://rummagene.com/

Genes (232):
RHOXF1 RFX1 HOXD12 SOX7 PAX2 MYBL1 SNAI2 PROP1 PKNOX1 RFX2 YBX1 IRF7 TGIF2 HOXA2 CEBPB MYBL2 SOX14 MEIS2 VSX2 SREBF1 CTCF SPIB CCDC169-SOHLH2 PKNOX2 TFE3
BHLHE22 PITX1 ZNF32 PROX2 GSC2 GSX2 POU3F2 LBX2 ELF5 EN2 MSX2 POU2F2 POU3F4 HOXD13 HOXD10 POU4F3 TBX4 ZNF821 RFX5 NFKB2 TCF4 TBX2 KLF12 MYCN HSF1
NEUROG1 NANOGP8 BHLHA15 MEIS3 HES2 EOMES OTX2 FOXB1 TLX2 POU2F3 ISX SOX4 DLX1 ATOH1 SOX8 MAF MNX1 RUNX3 NKX2-3 UBP1 THRB POU4F1 LMX1A MSX1 ZIC1
ALX3 CREB1 BSX HSF2 OVOL1 FOXK2 NKX6-2 CREM ETV4 NR4A2 POU1F1 PAX7 ETV5 DLX2 NFATC3 TGIF2LY TBX21 USF2 CLOCK HOXD9 MYOG NFATC1 LEF1 TFAP4 NHLH1
PITX2 IRF8 TFAP2C ELF4 FIGLA SREBF2 ARX TFEC TBX3 MIXL1 E2F8 HOXA9 IRX5 SOHLH2 GLI3 ERG ELF2 GATA2 NKX2-4 KLF13 FOXI1 PRRX1 CREB3L4 HOXC11 FOSB
FOXD3 OTX1 TF ELK3 FLI1 OLIG2 FOXJ2 TCF15 SRF HOXD4 BHLHE40 SOX2 E2F4 ESX1 PHOX2B HOXB5 PAX1 GATA6 GATA4 BARHL1 MLX NFATC4 ZGLP1 CDX1 HMBOX1
ISL1 ZNF524 FOXO6 EN1 HOXD3 TFAP2B CREB3L1 TBXT CEBPE VAX2 RFX4 FOXE1 MAFA HSF4 ETV1 VSX1 IRX1 HOXB7 NR3C2 EVX2 TGIF2LX ATF4 HOXA10 PAX5 DLX4
MEIS3P2 HOXC10 NANOGP1 LMX1B VAX1 TFEB SOX12 RAX FOXA2 GATA3 ZIC3 SOX3 FOXO1 ATF2 ATF3 ZNF597 MEIS3P1 IRF3 NFATC2 ONECUT2 PROX1 HELT SOX9 FOXD2 POU4F2
DLX5 CUX1 SNAI1 SOX11 ZIC4 PITX3 HES5 YY1 EVX1 TFCP2 TFCP2L1 FOXK1 XBP1 HMX1 JUND SIX6 TCF12 CREB5 PDX1 FEV NANOG SOX18 OVOL2 MAFG DRGX
FOXO4 RFX3 DMBX1 HOXB13 ELF1 GSX1 SOX10

Set: PMC6173309-NIHMS78948-supplement-Supplementary Tables.xlsx-S3 E-MI diagonals-Unnamed 2 MITF
Study: PMC6173309
